Organism: Mus musculus
Source: Rat Genome Database disease ontology annotations (part 1 of 3)
Further genes annotated only to more specific terms: 533
Evidence codes: IAGP association of genotype and phenotype; IEP expression pattern; ISO sequence orthology

Genes annotated directly (1086):
- Gata3: ISO from ClinVar PMID:25741868
- Aldh7a1: ISO from ClinVar PMID:19142996
- Nrxn1: ISO from CTD PMID:18057082; ISO from ClinVar PMID:21288692
- Sdhc: ISO from ClinVar PMID:11062460
- Cdc42bpb: ISO from ClinVar PMID:25741868
- Ntf5: ISO from CTD PMID:11357950
- Col9a2 (collagen, type IX, alpha 2): ISO from ClinVar PMID:25741868
- Washc4: ISO from ClinVar PMID:25741868
- Acvrl1: ISO from ClinVar PMID:10767348
- P3h2 (prolyl 3-hydroxylase 2): ISO from ClinVar PMID:24172257
- Gtpbp2 (GTP binding protein 2): ISO from ClinVar PMID:25741868
- Naa10: ISO from ClinVar PMID:24033266
- Gja1: ISO from ClinVar PMID:25741868
- Fbxo11: ISO from ClinVar PMID:25741868
- Chrna4: ISO from ClinVar PMID:25741868
- P4htm: ISO from ClinVar PMID:25741868
- Arhgef6: ISO from ClinVar PMID:25741868 | susceptibility, ISO PMID:11017088
- Syvn1: ISO from ClinVar PMID:25741868
- Kif4: ISO from ClinVar PMID:24812067
- Gabbr2: ISO from ClinVar PMID:25741868
- Chd2: ISO from ClinVar PMID:15988005; ISO from ClinVar PMID:17576681
- Wdr62: ISO from ClinVar PMID:17576681; ISO from CTD PMID:21937992; ISO PMID:24479948
- Brat1: ISO from ClinVar PMID:22279524; ISO from ClinVar PMID:25741868
- Hpn: ISO PMID:35642741
- Bptf: ISO from ClinVar PMID:25741868
- Nrxn2: ISO from ClinVar PMID:25741868
- Rab11a (RAB11A, member RAS oncogene family): ISO from ClinVar PMID:25741868
- Kcnq1: ISO from ClinVar PMID:15466642
- Scn5a (sodium channel, voltage-gated, type V, alpha): ISO from ClinVar PMID:19694019
- Tmem132d: ISO from ClinVar PMID:25741868
- Tango2: ISO from ClinVar PMID:25741868
- Rars2: ISO from ClinVar PMID:25741868
- Kcnq5: ISO from ClinVar PMID:25741868
- Gramd1b: ISO from ClinVar; ISO from ClinVar PMID:30167849
- Arhgef9 (CDC42 guanine nucleotide exchange factor 9): ISO from ClinVar PMID:25741868
- Arx: ISO from ClinVar PMID:14722918; ISO from ClinVar PMID:25741868
- Th: IEP PMID:18823370; ISO from CTD PMID:21937992; ISO from ClinVar PMID:25741868
- Calca: ISO from CTD PMID:11357950
- Dhdds: ISO from ClinVar PMID:25741868
- Thoc6: ISO from ClinVar PMID:18414213
- Ap2m1: ISO from ClinVar PMID:25741868
- Grin2a: ISO from ClinVar PMID:25741868
- Mrpl36: ISO from ClinVar PMID:25741868
- Ehmt1: ISO from ClinVar PMID:15805155
- Syn1: ISO from ClinVar PMID:25741868
- Dyrk1a: ISO from ClinVar PMID:17576681; ISO from ClinVar PMID:18414213; ISO PMID:25707398; 1 more
- Gpt2: ISO from ClinVar PMID:25741868
- Grn: ISO from ClinVar PMID:16862116
- Herc1: ISO from ClinVar PMID:25741868
- Gpc3: ISO from ClinVar PMID:25741868
- Opa1: ISO from ClinVar PMID:17722006
- Scn2a: ISO from ClinVar PMID:18414213; ISO from ClinVar PMID:22495306; ISO from ClinVar PMID:25741868
- Spr: ISO from ClinVar PMID:25741868
- Slc13a5: ISO from ClinVar PMID:25741868
- Mid2: ISO from ClinVar PMID:25741868
- Morc4: ISO from ClinVar PMID:25741868
- Atp1a3: ISO from ClinVar PMID:15260953; ISO from ClinVar PMID:22842232
- Itpr2: ISO from ClinVar PMID:25741868
- Kdm6a: ISO from ClinVar PMID:23076834
- Dact3: ISO from ClinVar PMID:25741868
- Gabrb2: ISO from ClinVar PMID:12140781; ISO from ClinVar PMID:16199547
- Mark2: ISO from ClinVar PMID:25741868
- Pou3f3: ISO from ClinVar PMID:25741868
- Bcs1l: ISO from ClinVar PMID:25741868
- Pecr: ISO from CTD PMID:21937992
- Hdac4: ISO from CTD PMID:20691407; ISO from ClinVar PMID:25741868
- Set: ISO from ClinVar PMID:11231286; ISO from ClinVar PMID:25741868
- Dpagt1: ISO from ClinVar PMID:22742743
- Ccdc82: ISO from ClinVar PMID:25741868
- Ttc19: ISO from ClinVar PMID:25741868
- Dars1: ISO from ClinVar PMID:28492532
- Nhej1: ISO from ClinVar PMID:28492532
- Aass: ISO from ClinVar PMID:25741868
- Kif7: ISO from ClinVar PMID:19666503; ISO from CTD PMID:21937992
- Hecw2: ISO from ClinVar PMID:25741868
- Fa2h (fatty acid 2-hydroxylase): ISO from ClinVar PMID:20104589
- Amer1: ISO from ClinVar PMID:19079258
- Dock6: ISO from ClinVar PMID:25741868
- Usp9x: ISO from ClinVar PMID:24607389; ISO from ClinVar PMID:25741868
- Ppt1: ISO from ClinVar PMID:25741868
- Chrna2: ISO from ClinVar PMID:25741868
- Pax3: ISO from ClinVar PMID:18325909
- H3f4: ISO from CTD PMID:21937992
- Sc5d: ISO from CTD PMID:12189593
- Cad: ISO from ClinVar PMID:25741868
- Wdr81: ISO from ClinVar PMID:21885617
- Gls: ISO from ClinVar PMID:25741868
- Sh3bp2: ISO from ClinVar PMID:28492532
- Slc32a1: ISO from ClinVar PMID:25741868
- Lonp1: ISO from ClinVar PMID:25741868
- Foxo4: ISO from ClinVar PMID:25741868
- Cdkl5: ISO from ClinVar; ISO from ClinVar PMID:18063413; ISO PMID:25315662
- Tsc1: ISO from ClinVar PMID:25741868; ISO PMID:26408672
- Cltc: ISO from ClinVar PMID:25741868
- Pign: ISO from ClinVar PMID:28492532
- Klhl15: ISO from ClinVar PMID:25741868
- Ski: ISO from ClinVar PMID:25741868
- Klf7: ISO from ClinVar PMID:17434132
- Sypl1: ISO from ClinVar PMID:25741868
- Tln1: ISO from ClinVar PMID:25741868
- Pold1: ISO from ClinVar PMID:25741868
- Zbtb40: ISO from CTD PMID:21937992
- Ctnnb1: ISO from ClinVar PMID:23033978
- Wdr45: ISO from ClinVar PMID:23176820
- Mgme1: ISO from ClinVar PMID:25741868
- Scn1a: ISO from ClinVar PMID:11254445; ISO from CTD PMID:28191889
- Hars1: ISO from ClinVar PMID:25741868
- Zfp526: ISO from CTD PMID:21937992; ISO from ClinVar PMID:25741868
- Ebf3: ISO from ClinVar PMID:25741868
- Top2b: ISO from ClinVar PMID:25741868
- Trrap: ISO from ClinVar PMID:25741868
- Nptn: ISO from ClinVar PMID:25741868
- Nusap1: ISO from ClinVar PMID:25741868
- Sptbn2: ISO from ClinVar PMID:25741868
- Son: ISO from ClinVar PMID:25741868
- Cln3: ISO from ClinVar PMID:25741868
- Kmt2a: ISO from ClinVar PMID:22795537
- Greb1l: ISO from ClinVar PMID:25741868
- Gm266: ISO from ClinVar PMID:25741868
- Tfe3: ISO from ClinVar PMID:25741868
- Nbea: ISO from ClinVar PMID:25741868
- Man1b1: ISO from CTD PMID:21937992; ISO from ClinVar PMID:24348268
- Bckdha: ISO from ClinVar PMID:25741868
- Gatm: ISO from ClinVar PMID:25741868
- Ctsd: ISO from ClinVar PMID:28492532
- Npc1: ISO from ClinVar PMID:14970192
- Uba7: ISO from ClinVar PMID:25741868
- Ago2: ISO from ClinVar PMID:25741868
- Ca8: ISO from CTD PMID:21937992; ISO from ClinVar PMID:25741868
- Kcnj1: ISO from ClinVar PMID:10611379
- Kptn: ISO from ClinVar PMID:24239382
- Alg8: ISO from ClinVar PMID:25741868
- Satb2: ISO from ClinVar PMID:17377962; ISO from ClinVar PMID:23788249
- Fam177a: ISO from ClinVar PMID:25741868
- Champ1: ISO from ClinVar PMID:23020937
- Kif1b: ISO from ClinVar PMID:25741868
- Spen: ISO from ClinVar PMID:25741868
- Zmynd8: ISO from ClinVar PMID:25741868
- Kifbp: ISO from CTD PMID:15883926
- Morc2a: ISO from ClinVar PMID:25741868
- Gli3: ISO from ClinVar PMID:25741868
- Ndufs7: ISO from ClinVar PMID:25741868
- Eef1b2: ISO from ClinVar; ISO from CTD PMID:21937992
- Fbn1: ISO from ClinVar PMID:24033266
- Gon4l (gon-4 like): ISO from CTD PMID:21937992
- Chkb: ISO PMID:21665002
- Parp1: ISO from CTD PMID:21937992
- Chmp1a: ISO from ClinVar PMID:25741868
- Mycn: ISO from ClinVar PMID:25741868
- Bcorl1: ISO from ClinVar PMID:25741868
- Ccnd2: ISO from ClinVar PMID:25741868
- Il1rapl1: ISO from ClinVar PMID:25167861
- Casr: ISO PMID:21667241
- Impa1: ISO PMID:26416544
- Kif11: ISO from ClinVar PMID:22284827; ISO from ClinVar PMID:25741868
- Fasn: ISO from CTD PMID:21937992
- Slc2a1: ISO from ClinVar PMID:10980529; ISO from ClinVar PMID:15622525; ISO from ClinVar PMID:18606970; 1 more
- Ap4s1: ISO from ClinVar PMID:16199547
- H3f3a (H3.3 histone A): ISO from ClinVar PMID:25741868
- Zmynd11: ISO from ClinVar PMID:25217958
- Cubn (cubilin): ISO from ClinVar PMID:25741868
- Cyp27a1: ISO from ClinVar PMID:10775536
- Slc6a1: ISO from ClinVar PMID:25741868
- Setbp1: ISO from CTD PMID:20436468; ISO from ClinVar PMID:20436468
- Mycbp2: ISO from ClinVar PMID:25741868
- Med12l: ISO from ClinVar PMID:24985125
- Arfgef2: ISO from ClinVar PMID:25741868
- Otc: ISO from ClinVar PMID:25741868
- Mrps34: ISO from ClinVar PMID:25741868
- Diaph1: ISO from ClinVar PMID:25741868
- Deaf1: ISO from CTD PMID:21076407; ISO from ClinVar PMID:24668509
- Stx1a: ISO from ClinVar PMID:25741868
- Ppp1cb: ISO from ClinVar PMID:25741868
- Tcf20: ISO from ClinVar PMID:25741868
- Sgsh: ISO from ClinVar PMID:21204211
- Letm1 (leucine zipper-EF-hand containing transmembrane protein 1): ISO from CTD PMID:14706454
- Msl3: ISO from ClinVar PMID:25741868
- Larp7: ISO from ClinVar PMID:17576681; ISO from CTD PMID:21937992
- Dok7: ISO from ClinVar PMID:25741868
- Traf7: ISO from ClinVar PMID:25741868
- Kmt2b: ISO from ClinVar PMID:25741868
- Poc5: ISO from ClinVar PMID:25642776
- Arf3 (ARF GTPase 3): ISO from ClinVar PMID:25741868
- Nipbl: ISO from ClinVar PMID:15146186
- Gnb1: ISO from ClinVar PMID:19344873; ISO from ClinVar PMID:24033266
- Rab39b: ISO from CTD PMID:21076407
- Prickle1: ISO from ClinVar PMID:21901791
- Dhx15: ISO from ClinVar PMID:25741868
- Gnao1 (guanine nucleotide binding protein, alpha O): ISO from ClinVar PMID:25741868
- Frrs1l: ISO from ClinVar PMID:23056405
- Zmym3: ISO from ClinVar PMID:25741868
- Bbs7: ISO from CTD PMID:21937992
- Ankle2: ISO from ClinVar PMID:25259927
- Prss12: ISO PMID:12459588; ISO from ClinVar PMID:25741868
- Pigo: ISO from ClinVar PMID:25741868
- Dars2: ISO from ClinVar PMID:16199547
- Ift172: ISO from ClinVar PMID:25741868
- Cbs: ISO from ClinVar PMID:10328723; ISO from ClinVar PMID:10363126
- Asxl1: ISO from ClinVar PMID:16412590
- Elp2: IAGP from MouseDO; ISO from CTD PMID:21937992; ISO from ClinVar PMID:21937992; 1 more
- Ube4a (ubiquitination factor E4A): ISO from ClinVar PMID:25741868
- Phf3: ISO from ClinVar PMID:25741868
- Lztr1: ISO from ClinVar PMID:24362817
- Map2k1: ISO from ClinVar PMID:17704260; ISO from ClinVar PMID:25741868
- Lmtk3: ISO from ClinVar PMID:25741868
- Ctbp1: ISO from ClinVar PMID:25741868
- Dhx9: ISO from ClinVar PMID:25741868
- Grin2d: ISO from ClinVar PMID:25741868
- Smarcc2: ISO from ClinVar PMID:25741868
- Eif4a3 (eukaryotic translation initiation factor 4A3): ISO PMID:23376982
- Ddx3x (DEAD box helicase 3, X-linked): ISO from ClinVar PMID:22722829; ISO from ClinVar PMID:25741868
- Ttbk1: ISO from ClinVar PMID:25741868
- Tomm70a: ISO from ClinVar PMID:25741868
- Foxg1: ISO from ClinVar PMID:18414213; ISO from CTD PMID:18627055
- Ppp2r5c: ISO from ClinVar PMID:25741868
- Trappc11: ISO from ClinVar PMID:25741868; ISO from ClinVar PMID:28492532
- Hnrnpd: ISO from ClinVar PMID:25741868
- Plag1: ISO from ClinVar PMID:25741868
- Ghsr: ISO from ClinVar PMID:14715843
- Szt2: ISO from ClinVar PMID:23932106
- Zfp142: ISO from ClinVar PMID:25741868
- Cln5: ISO from ClinVar PMID:18414213
- Pex5: ISO from ClinVar PMID:26220973
- Aldh5a1: ISO from CTD PMID:23825041; ISO from ClinVar PMID:25741868
- Csnk2b: ISO from ClinVar PMID:25741868
- Zic2: ISO from ClinVar PMID:11285244
- Tubg1: ISO from ClinVar PMID:25741868
- Rreb1 (ras responsive element binding protein 1): ISO from ClinVar PMID:25741868
- Ofd1: ISO from ClinVar PMID:25741868
- Usp7: ISO from ClinVar PMID:25741868
- Dnajc6: ISO from ClinVar PMID:25741868
- Hcn1: ISO from ClinVar PMID:25741868
- Cln8: ISO from ClinVar PMID:25741868
- H3f3b: ISO from ClinVar PMID:25741868
- Slc12a2: ISO from ClinVar PMID:25741868
- Gabra1: ISO from ClinVar PMID:16718694; ISO from ClinVar PMID:25741868
- Lamc3: ISO from ClinVar PMID:25741868
- Dhx36: ISO from ClinVar PMID:25741868
- Uimc1: ISO from ClinVar PMID:25741868
- Col9a1: ISO from ClinVar PMID:28492532
- Gnas: ISO from ClinVar PMID:10980525; ISO from CTD PMID:11583302
- Erlin2: ISO from CTD PMID:21937992
- Kcnd3: ISO from ClinVar PMID:22457051
- Inpp5e: ISO from CTD PMID:19668215
- Cpt2 (carnitine palmitoyltransferase 2): ISO from ClinVar PMID:12673791
- Sars1: ISO PMID:28236339
- Srgap3: ISO from CTD PMID:21082655; ISO from ClinVar PMID:25741868
- Alg3 (ALG3 alpha-1,3- mannosyltransferase): ISO from ClinVar PMID:25741868
- Tanc2: ISO from ClinVar PMID:23033978
- Dnah14: ISO from ClinVar PMID:25741868
- Hcfc1: ISO from ClinVar PMID:24011988
- Inpp5k: ISO from ClinVar PMID:25741868
- Chd7: ISO from ClinVar PMID:15300250
- Fbn2 (fibrillin 2): ISO from ClinVar PMID:28492532
- Herc2: ISO from ClinVar PMID:25741868
- Kdm6b: ISO from CTD PMID:21937992; ISO from ClinVar PMID:25741868
- Gmppb: ISO from ClinVar PMID:23768512
- Brwd3: ISO from ClinVar PMID:25741868
- Polr2a: ISO from ClinVar PMID:25741868
- Atn1: ISO from ClinVar PMID:25741868
- Ergic3: ISO from ClinVar PMID:25741868
- Setd1b: ISO from ClinVar PMID:25741868
- Spg11: ISO from ClinVar PMID:18067136
- Gcdh: ISO from ClinVar PMID:25741868
- Kmt2c: ISO from ClinVar PMID:22726846
- Tbcd: ISO from ClinVar PMID:25741868; ISO from CTD PMID:27666370
- Mast1 (microtubule associated serine/threonine kinase 1): ISO from ClinVar PMID:25741868
- Tmem231: ISO from ClinVar PMID:25741868
- Dsg2: ISO from ClinVar PMID:25741868
- Kcna2: ISO from ClinVar PMID:25741868; ISO from CTD PMID:25751627
- Prmt7: ISO from ClinVar PMID:25741868
- Pacs1: ISO from ClinVar PMID:25741868
- Dll1: ISO from ClinVar PMID:25741868
- Cc2d2a: ISO from ClinVar PMID:19777577; ISO PMID:22023432
- Ptpn11: ISO from ClinVar PMID:11992261; ISO from ClinVar PMID:15121796
- Cnksr1: ISO from CTD PMID:21937992
- Ngly1: ISO from ClinVar PMID:24651605
- Cftr: ISO from ClinVar PMID:12007216
- Calm1: ISO from ClinVar PMID:25741868
- Scn8a: ISO from CTD PMID:16236810; ISO from ClinVar PMID:23708187; ISO from ClinVar PMID:25741868
- St3gal5: ISO from ClinVar PMID:18414213
- Smarce1: ISO from ClinVar PMID:25741868
- Fgg: ISO from ClinVar PMID:18549327
- Tbc1d24: ISO from ClinVar PMID:23526554
- Atp2b3: ISO from ClinVar PMID:25741868
- Ophn1: ISO from ClinVar PMID:25741868
- Mtr: ISO from ClinVar PMID:12068375
- Ap4m1: ISO from ClinVar PMID:18414213; ISO from CTD PMID:21937992
- Hnrnpu: ISO from ClinVar PMID:25326635; ISO from ClinVar PMID:25741868
- Ppp2r5d: ISO from ClinVar PMID:25533962; ISO from ClinVar PMID:25741868
- Syt1: ISO from ClinVar PMID:15456828
- Myo7a: ISO from ClinVar PMID:25741868
- Ntrk1: ISO from ClinVar PMID:25741868
- Ddx17: ISO from ClinVar PMID:25741868
- Mocs1: ISO from ClinVar PMID:25741868
- Cntn2: ISO from ClinVar PMID:17576681
- Mrtfb: ISO from ClinVar PMID:25741868
- Tcf7l2 (transcription factor 7 like 2, T cell specific, HMG box): ISO from ClinVar PMID:25741868
- Adsl: ISO from ClinVar PMID:25741868
- Foxd3 (forkhead box D3): ISO from ClinVar PMID:25741868
- Zfp462: ISO from ClinVar PMID:25741868
- Tubb5: ISO from ClinVar PMID:25741868
- Ddost: ISO from ClinVar PMID:25741868
- Coq5: ISO from CTD PMID:21937992
- Osbpl7: ISO from ClinVar PMID:25741868
- Snw1: ISO from ClinVar PMID:25741868
- Clcn3: ISO from ClinVar PMID:25741868
- Arid2: ISO from ClinVar PMID:25741868
- Hnrnpk: ISO from ClinVar PMID:25741868
- Pus7: ISO from ClinVar PMID:25741868
- Lrp4: ISO from ClinVar PMID:25741868
- Vars2: ISO from ClinVar PMID:25741868
- Baz2b: ISO from ClinVar; ISO from ClinVar PMID:31999386
- Nars2: ISO from ClinVar PMID:25807530
- Pax6: ISO from ClinVar PMID:12634864; ISO from CTD PMID:18322702
- Wdfy3: ISO from ClinVar PMID:25741868
- Ercc6: ISO from ClinVar PMID:25741868
- Arid1b: IAGP from MouseDO; ISO from ClinVar PMID:15057123; ISO from ClinVar PMID:17576681; 2 more
- Pax8: ISO from ClinVar PMID:25741868
- Hoxb1: ISO from ClinVar PMID:25741868
- Epm2a: ISO from ClinVar PMID:25741868
- Pycr1 (pyrroline-5-carboxylate reductase 1): ISO from ClinVar PMID:19576563
- Frmd5: ISO from ClinVar PMID:25741868
- Bicd2: ISO from ClinVar PMID:25741868
- Hexa: ISO from CTD PMID:21937992; ISO from ClinVar PMID:25741868
- Hycc1 (hyccin PI4KA lipid kinase complex subunit 1): ISO from CTD PMID:21937992
- Mme: ISO from ClinVar PMID:25741868
- Ezh1: ISO from ClinVar PMID:25741868
- Gata4: ISO from ClinVar PMID:25741868
- Hnmt: ISO from ClinVar PMID:25741868
- Gjc2: ISO from ClinVar PMID:25741868
- Dcx (doublecortin): ISO from ClinVar PMID:11175293
- Snap25: ISO from ClinVar PMID:25741868
- Mettl23: ISO from CTD PMID:24626631; ISO from ClinVar PMID:25741868
- Lrp2 (low density lipoprotein receptor-related protein 2): ISO from ClinVar PMID:18414213; ISO from ClinVar PMID:25158045
- Mfsd8: ISO from ClinVar PMID:25741868
- Dhcr7: ISO from ClinVar PMID:25741868
- Agtr2: ISO PMID:12089445
- Phc1: ISO from ClinVar; ISO from ClinVar PMID:23418308
- Clcn7: ISO from ClinVar PMID:25741868
- Des: ISO from ClinVar PMID:17325244
- Ndst1: ISO from CTD PMID:21937992; ISO from ClinVar PMID:25741868
- Surf1: ISO from ClinVar PMID:10443880; ISO from CTD PMID:21937992
- Coq8a: ISO from ClinVar PMID:18319072
- Smc3: ISO PMID:25655089; ISO from ClinVar PMID:25741868
- Mpo (myeloperoxidase): ISO from ClinVar PMID:15108282
- Dscam: ISO from ClinVar PMID:25741868
- Dock8: ISO from ClinVar PMID:14722525; ISO from CTD PMID:18060736; ISO from ClinVar PMID:25741868
- Camk2g: ISO from ClinVar PMID:23033978
- Shoc2: ISO from ClinVar PMID:25741868
- Ep400: ISO from ClinVar PMID:25741868
- Cox20: ISO from ClinVar PMID:25741868
- Rogdi: ISO from ClinVar PMID:16411202; ISO from ClinVar PMID:22424600
- Capn10: ISO from CTD PMID:21937992
- Rgs7: ISO from CTD PMID:21937992
- Prkaca: ISO from ClinVar PMID:25741868
- Adra2b: ISO from CTD PMID:21937992
- Gldc: ISO from ClinVar PMID:25741868
- Tsc2: ISO from ClinVar PMID:10205261
- Chrnb2: ISO from ClinVar PMID:28492532
- Cenpf: ISO from ClinVar PMID:25741868
- Ap1s2: ISO from ClinVar PMID:17186471
- Fuca1: ISO from ClinVar PMID:10094192
- Atp1a2: ISO from ClinVar PMID:11439943
- Fmr1: ISO from CTD PMID:15000256; ISO from ClinVar PMID:25167861
- Cdh15: ISO from ClinVar PMID:25741868
- Glb1: ISO from ClinVar PMID:25741868
- Eya1: ISO from ClinVar PMID:10464653
- Nsun2: ISO from ClinVar PMID:17120046; ISO from ClinVar PMID:17576681; ISO from ClinVar PMID:18414213
- Puf60: ISO from ClinVar PMID:18059478
- Kdm3b: ISO from ClinVar PMID:25741868
- Robo1: ISO from ClinVar PMID:25741868
- Gm25541: ISO from ClinVar PMID:25741868
- Tnk2: ISO from ClinVar PMID:28492532
- Rnaseh2a: ISO from ClinVar PMID:21454563
- Ltbp1: ISO from ClinVar PMID:25741868
- Trpc5: ISO from ClinVar PMID:25741868
- Maoa: ISO from ClinVar PMID:25741868
- Jag1: ISO from ClinVar PMID:25741868

Disease: intellectual disability
A specific developmental disorder that involves significant limitations both in mental functioning and in adaptive behavior such as communicating, taking care of him or herself, and social skills.
Identifier: DOID:1059
Synonyms: idiocy; intellectual deficiency; INTELLECTUAL DEVELOPMENTAL DISORDER; Intellectual Development Disorder; intellectual development disorders; Intellectual Disabilities
Parent terms: is a specific developmental disorder; is a Neurobehavioral Manifestations; is a Neurodevelopmental Disorders
Child terms with annotated genes: muscular dystrophy-dystroglycanopathy type B1 (6); Birk-Barel syndrome (2); AGAT deficiency (1); deafness-dystonia-optic neuronopathy syndrome (2); Kahrizi syndrome (1); temtamy preaxial brachydactyly syndrome (1); syndromic intellectual disability (123); non-syndromic intellectual disability (41); spastic ataxia (58); cerebellar ataxia, impaired intellectual development, and dysequilibrium syndrome (4); nonprogressive cerebellar ataxia with mental retardation (6); Baraitser-Winter syndrome (2); Warburg micro syndrome (4); Van Maldergem syndrome (3); MASA syndrome (3); Simpson-Golabi-Behmel syndrome type 1 (5); Ohdo syndrome (4); autosomal dominant intellectual developmental disorder (166); autosomal recessive intellectual developmental disorder (124); hypoparathyroidism-retardation-dysmorphism syndrome (1); microcephaly with or without chorioretinopathy, lymphedema, or mental retardation (1); chromosome 15q13.3 microdeletion syndrome (3); chromosome 15q24 deletion syndrome (1); chromosome 17q11.2 deletion syndrome (2); SATB2-associated syndrome (2); Feingold syndrome (1); EAST syndrome (1); Mowat-Wilson syndrome (2); Pitt-Hopkins syndrome (4); Ritscher-Schinzel syndrome 2 (2); dicarboxylic aminoaciduria (1); cerebral cavernous malformation 2 (1); cerebral cavernous malformation 3 (1); Brunner syndrome (1); cleft lip-palate-ectodermal dysplasia syndrome (1); developmental and epileptic encephalopathy 9 (2); hypotonia-cystinuria syndrome (4); ZTTK syndrome (1); congenital disorder of deglycosylation 2 (1); CASGID syndrome (1); proximal renal tubular acidosis-ocular anomaly syndrome (1); Seckel syndrome 4 (1); autosomal recessive cutis laxa type III (2); brachycephaly, trichomegaly, and developmental delay (1); Yoon-Bellen neurodevelopmental syndrome (1); Parkinson's disease 25 (1); Schinzel-Giedion syndrome (1); chromosome 16p11.2 deletion syndrome, 593-kb (1); intellectual disability and myopathy syndrome (1); Guillouet-Gordon syndrome (1); autosomal recessive spinocerebellar ataxia 12 (1); multiple congenital anomalies-hypotonia-seizures syndrome 3 (1); Marinesco-Sjogren syndrome (2); mandibulofacial dysostosis, Guion-Almeida type (1); congenital muscular dystrophy with cataracts and intellectual disability (1); megalencephalic leukoencephalopathy with subcortical cysts 2B (1); spondyloepimetaphyseal dysplasia, Genevieve-type (1); Kleefstra syndrome (14); alopecia-mental retardation syndrome (3); mosaic variegated aneuploidy syndrome (7)
